Organism: Homo sapiens
Source: Harmonizome dataset InterPro Predicted Protein Domain Annotations
Set type: protein domain
Association: protein-protein domain associations by sequence similarity to domain signatures
Measurement: association by computational motif search

Genes (19):
SLC6A14, SLC6A20, SLC6A1, SLC6A17, SLC6A3, SLC6A8, SLC6A18, SLC6A16, SLC6A9, SLC6A2, SLC6A12, SLC6A7, SLC6A5, SLC6A6, SLC6A13, SLC6A19, SLC6A15, SLC6A11, SLC6A4

Gene list: Sodium:neurotransmitter symporter
Link: https://www.ebi.ac.uk/interpro/entry/IPR000175
